protein localization to ciliary transition zone (GO:1904491)
Homo sapiens, miEAA, GO Annotations indirect mature

microRNAs (62):
hsa-miR-873-3p, hsa-miR-1910-3p, hsa-miR-6785-5p, hsa-miR-3672, hsa-miR-6799-5p, hsa-miR-186-5p, hsa-miR-6516-5p, hsa-miR-3689b-3p, hsa-miR-324-3p, hsa-miR-142-5p, hsa-miR-3612, hsa-miR-4433a-3p, hsa-miR-652-3p, hsa-miR-3133, hsa-miR-887-5p, hsa-miR-335-3p, hsa-miR-3606-3p, hsa-miR-5590-3p, hsa-miR-3926, hsa-miR-30b-3p, hsa-miR-6779-5p, hsa-miR-6499-3p, hsa-miR-4768-3p, hsa-miR-548s, hsa-miR-6788-5p,
hsa-miR-6780a-5p, hsa-let-7e-5p, hsa-miR-92a-3p, hsa-miR-4329, hsa-miR-32-3p, hsa-miR-30c-1-3p, hsa-miR-2278, hsa-miR-7106-5p, hsa-miR-6511a-5p, hsa-miR-30c-2-3p, hsa-miR-650, hsa-miR-124-3p, hsa-miR-340-5p, hsa-miR-4463, hsa-miR-1827, hsa-miR-3689a-3p, hsa-miR-544a, hsa-miR-513c-3p, hsa-miR-3190-5p, hsa-miR-455-3p, hsa-miR-26b-5p, hsa-miR-149-3p, hsa-miR-4537, hsa-miR-3689c, hsa-miR-335-5p,
hsa-miR-1298-5p, hsa-miR-583, hsa-miR-4756-3p, hsa-miR-1273h-5p, hsa-miR-4728-5p, hsa-miR-19b-3p, hsa-miR-513a-3p, hsa-miR-5186, hsa-miR-6864-3p, hsa-miR-555, hsa-miR-6883-5p, hsa-miR-6861-5p
